GO term: negative regulation of epithelial cell differentiation
Species: Canis lupus familiaris
Database: Gene Ontology annotations
Description: Any process that stops, prevents, or reduces the frequency, rate or extent of epithelial cell differentiation.
Identifier: GO:0030857
Synonyms: down regulation of epithelial cell differentiation; down-regulation of epithelial cell differentiation; downregulation of epithelial cell differentiation
Parent terms: is a regulation of epithelial cell differentiation; is a negative regulation of cell differentiation
Regulates: negatively regulates epithelial cell differentiation
Child terms with annotated genes: inhibition of neuroepithelial cell differentiation (1); negative regulation of endothelial cell differentiation (6); negative regulation of epidermal cell differentiation (4); negative regulation of lens fiber cell differentiation (3); negative regulation of epithelial cell differentiation involved in kidney development (2)
Aspect: biological process
Evidence codes: IEA electronic annotation

Genes annotated directly (1):
- OSR1 (odd-skipped related transcription factor 1): involved in, IEA

Further genes annotated to more specific terms (15):
SHOC2, SPRED1, SRSF6, MMP9, EXTL3, ZEB1, FOXJ2, FOXE3, MSX1, GDF3, SPRED2, DSG2, S1PR3, RHOB, JAG1
